Organism: Schizosaccharomyces pombe
Source: PomBase single-locus phenotype annotations

Genes whose perturbation gives this phenotype (1):
- ptc4 (mitochondrial serine/threonine protein phosphatase PP2C catalytic subunit Ptc4): ptc4delta (deletion, microscopy) PMID:10436019

Phenotype: small vacuoles present in increased numbers during stationary phase
A cell phenotype in which a cell contains more, but smaller, vacuoles than normal when the population in which the cell is found is in stationary phase.
Identifier: FYPO:0002791
Synonyms: small vacuoles present in greater numbers during stationary phase; vacuoles present in increased numbers, with decreased vacuole size, during stationary phase
Parent terms: is a small vacuoles present in increased numbers; is a small vacuoles during stationary phase
